Gene set: H3K9me3_CD4 Memory Primary Cells
Species: Homo sapiens
Database: Harmonizome dataset Roadmap Epigenomics Histone Modification Site Profiles
Set type: histone modification site profile
Association: gene-histone modification site profile associations by modification of histone near gene in cell or tissue
Measurement: histone DNA-binding by ChIP-seq

Genes (37):
OR1F1, SNORD108, PCDHGA11, HGF, ARHGAP39, ARPP21, ZNF501, SEL1L2, SNORD115-2, ZNF663P, SNORD116-7, LINC00317, PCDHB3, MIR4460, OR10AD1, CRIPAK, KDM3A, ROCK1P1, KIF2B, OR5D14, SNORD115-3, NOS3, MIR4791, FLRT3, FANK1,
MIR9-2, PLCZ1, MIR4657, RNF133, OR10H3, CAPZA3, ZNF841, MTRNR2L4, PGK2, BIRC8, SNORD115-31, FRG1
